Organism: Macaca mulatta
Source: Gene Ontology annotations
Aspect: biological process
Evidence codes: IEA electronic annotation

Genes annotated directly (1):
- SYNJ1 (synaptojanin 1): involved in, IEA

GO term: phosphatidylinositol catabolic process
The chemical reactions and pathways resulting in the breakdown of phosphatidylinositol, any glycophospholipid with its sn-glycerol 3-phosphate residue is esterified to the 1-hydroxyl group of 1D-myo-inositol.
Identifier: GO:0031161
Synonyms: phosphatidylinositol breakdown; phosphatidylinositol catabolism; phosphatidylinositol degradation; PtdIns catabolic process; PtdIns catabolism
Parent terms: is a glycerophospholipid catabolic process; is a phosphatidylinositol metabolic process
